Organism: Homo sapiens
Source: Harmonizome dataset GO Biological Process Annotations 2015
Set type: biological process

Genes (5):
- LACRT (lacritin)
- PPP3CA (protein phosphatase 3 catalytic subunit alpha)
- PPP3CB (protein phosphatase 3 catalytic subunit beta)
- PPP3R1 (protein phosphatase 3 regulatory subunit B, alpha)
- RCAN2 (regulator of calcineurin 2)

Gene list: calcineurin-nfat signaling cascade
Any intracellular signal transduction in which the signal is passed on within the by activation of a member of the NFAT protein family as a consequence of NFAT dephosphorylation by Ca(2+)-activated calcineurin. The cascade begins with calcium-dependent activation of the phosphatase calcineurin. Calcineurin dephosphorylates multiple phosphoserine residues on NFAT, resulting in the translocation of NFAT to the nucleus. The cascade ends with regulation of transcription by NFAT. The calcineurin-NFAT cascade lies downstream of many cell surface receptors, including G-protein coupled receptors (GPCRs) and receptor tyrosine kinases (RTKs) that signal to mobilize calcium ions (Ca2+). (Gene Ontology, GO_0033173)
Link: http://amigo.geneontology.org/amigo/term/GO:0033173
